# UBP141

Organism: Homo sapiens
Source: DGIdb

Targets (4):
- GRIN2A (glutamate ionotropic receptor NMDA type subunit 2A): inhibitor; GuideToPharmacology
- GRIN2B (glutamate ionotropic receptor NMDA type subunit 2B): inhibitor; GuideToPharmacology
- GRIN2C (glutamate ionotropic receptor NMDA type subunit 2C): inhibitor; GuideToPharmacology
- GRIN2D (glutamate ionotropic receptor NMDA type subunit 2D): inhibitor; GuideToPharmacology
